positive regulation of complement activation, alternative pathway
Homo sapiens, Gene Ontology annotations

Any process that activates or increases the frequency, rate or extent of complement activation by the alternative pathway.

Identifier: GO:0045958
Synonyms: positive regulation of complement cascade, alternative pathway; up regulation of complement activation, alternative pathway; up-regulation of complement activation, alternative pathway; upregulation of complement activation, alternative pathway
Parent terms: is a regulation of complement activation, alternative pathway; is a positive regulation of innate immune response; is a positive regulation of complement activation
Regulates: positively regulates complement activation, alternative pathway
Aspect: biological process
Evidence codes: IDA direct assay

Genes annotated directly (3):
- MIR520E (microRNA 520e): involved in, IDA PMID:20574151
- CFP (complement factor properdin): involved in, IDA PMID:16301317; IDA PMID:9748277
- MIR520B (microRNA 520b): involved in, IDA PMID:20574151
